Organism: Homo sapiens
Source: miEAA, KEGG mature

microRNAs (1186):
hsa-miR-6833-3p, hsa-miR-6771-3p, hsa-miR-30c-1-3p, hsa-miR-299-3p, hsa-miR-23a-3p, hsa-miR-4314, hsa-miR-5010-5p, hsa-miR-1234-3p, hsa-miR-6782-3p, hsa-miR-548ac, hsa-miR-5195-3p, hsa-miR-6727-3p, hsa-miR-3714, hsa-miR-6081, hsa-miR-450a-2-3p, hsa-miR-3942-5p, hsa-miR-205-5p, hsa-miR-181d-5p, hsa-miR-5580-3p, hsa-miR-3184-3p, hsa-miR-4786-5p, hsa-miR-4646-5p, hsa-miR-4302, hsa-miR-3667-3p, hsa-miR-4703-3p,
hsa-miR-5008-3p, hsa-miR-5696, hsa-miR-4695-5p, hsa-miR-4279, hsa-miR-3622a-5p, hsa-miR-101-3p, hsa-miR-16-2-3p, hsa-miR-548ar-3p, hsa-miR-6878-5p, hsa-miR-548j-3p, hsa-miR-6778-5p, hsa-miR-3175, hsa-miR-567, hsa-miR-302d-5p, hsa-miR-6853-5p, hsa-miR-2682-5p, hsa-miR-345-3p, hsa-miR-4324, hsa-miR-4271, hsa-miR-6801-5p, hsa-miR-4718, hsa-miR-635, hsa-miR-4745-5p, hsa-miR-526b-5p, hsa-miR-564,
hsa-miR-6773-3p, hsa-miR-6893-5p, hsa-miR-6827-5p, hsa-miR-6822-5p, hsa-miR-3126-5p, hsa-miR-1183, hsa-miR-4291, hsa-miR-1825, hsa-miR-320b, hsa-miR-4640-5p, hsa-miR-3689a-3p, hsa-miR-4740-3p, hsa-miR-1913, hsa-miR-19b-3p, hsa-miR-629-5p, hsa-miR-6876-5p, hsa-miR-19a-3p, hsa-miR-6735-3p, hsa-miR-658, hsa-miR-4252, hsa-miR-211-5p, hsa-miR-182-5p, hsa-miR-1286, hsa-miR-4644, hsa-miR-219b-3p,
hsa-miR-6875-5p, hsa-miR-3943, hsa-miR-23b-5p, hsa-miR-4467, hsa-miR-582-3p, hsa-miR-2115-5p, hsa-miR-1272, hsa-miR-224-3p, hsa-miR-548ao-5p, hsa-miR-6778-3p, hsa-miR-648, hsa-miR-297, hsa-miR-26b-5p, hsa-miR-7-5p, hsa-miR-6806-5p, hsa-miR-548av-5p, hsa-miR-6840-3p, hsa-miR-4715-5p, hsa-miR-2682-3p, hsa-miR-519b-3p, hsa-miR-7157-5p, hsa-miR-3164, hsa-miR-3926, hsa-miR-143-5p, hsa-miR-6880-5p,
hsa-miR-23b-3p, hsa-miR-6809-3p, hsa-miR-3129-3p, hsa-miR-98-3p, hsa-miR-4259, hsa-miR-601, hsa-miR-362-3p, hsa-miR-548az-5p, hsa-miR-181b-5p, hsa-miR-5001-3p, hsa-miR-1281, hsa-miR-33a-5p, hsa-miR-99a-3p, hsa-miR-2116-3p, hsa-miR-6758-3p, hsa-miR-5699-3p, hsa-miR-6891-3p, hsa-miR-320a-3p, hsa-miR-3202, hsa-miR-6511b-5p, hsa-miR-586, hsa-miR-508-5p, hsa-let-7d-5p, hsa-miR-766-3p, hsa-miR-30e-3p,
hsa-miR-892c-3p, hsa-miR-4726-3p, hsa-miR-379-3p, hsa-miR-7107-5p, hsa-miR-3120-3p, hsa-miR-6739-3p, hsa-miR-6072, hsa-miR-7112-5p, hsa-miR-6084, hsa-miR-381-3p, hsa-miR-3153, hsa-miR-22-5p, hsa-miR-6733-3p, hsa-miR-15b-5p, hsa-miR-326, hsa-miR-376b-3p, hsa-miR-4481, hsa-miR-6780b-5p, hsa-miR-4665-5p, hsa-miR-7111-3p, hsa-miR-6749-3p, hsa-miR-1296-3p, hsa-miR-30a-5p, hsa-miR-629-3p, hsa-miR-642a-5p,
hsa-miR-3198, hsa-miR-410-3p, hsa-miR-369-3p, hsa-miR-548o-5p, hsa-miR-6877-5p, hsa-miR-4306, hsa-miR-8054, hsa-miR-6791-3p, hsa-miR-516a-3p, hsa-miR-552-3p, hsa-miR-504-3p, hsa-miR-617, hsa-miR-6873-5p, hsa-miR-3973, hsa-miR-3186-5p, hsa-miR-6867-3p, hsa-miR-1193, hsa-miR-1237-5p, hsa-miR-3611, hsa-miR-24-3p, hsa-miR-383-5p, hsa-miR-100-5p, hsa-miR-5589-5p, hsa-miR-376a-3p, hsa-miR-5688,
hsa-miR-4435, hsa-miR-4466, hsa-miR-1255b-5p, hsa-miR-5680, hsa-miR-10a-5p, hsa-miR-106a-5p, hsa-miR-2114-5p, hsa-miR-142-3p, hsa-miR-378a-5p, hsa-miR-6883-3p, hsa-miR-6819-3p, hsa-miR-3978, hsa-miR-1282, hsa-miR-3936, hsa-miR-4770, hsa-miR-216a-5p, hsa-miR-25-3p, hsa-miR-2467-3p, hsa-miR-4476, hsa-miR-4425, hsa-miR-324-3p, hsa-miR-548g-3p, hsa-miR-615-3p, hsa-miR-505-5p, hsa-miR-627-3p,
hsa-miR-106b-5p, hsa-miR-6855-5p, hsa-miR-548am-3p, hsa-miR-550a-3p, hsa-let-7f-5p, hsa-miR-200b-3p, hsa-miR-3944-5p, hsa-miR-7111-5p, hsa-miR-4711-3p, hsa-miR-4451, hsa-miR-6511a-5p, hsa-miR-4472, hsa-miR-4531, hsa-miR-6796-3p, hsa-miR-3609, hsa-miR-3680-3p, hsa-miR-3683, hsa-miR-3606-3p, hsa-miR-3666, hsa-miR-548f-5p, hsa-miR-5681a, hsa-miR-32-3p, hsa-miR-1912-3p, hsa-miR-7151-5p, hsa-miR-519a-3p,
hsa-miR-616-5p, hsa-miR-219a-2-3p, hsa-miR-4491, hsa-miR-6837-3p, hsa-miR-6516-5p, hsa-miR-548as-5p, hsa-miR-4668-5p, hsa-miR-744-5p, hsa-miR-3190-3p, hsa-miR-6892-3p, hsa-miR-7110-5p, hsa-miR-4510, hsa-miR-6832-3p, hsa-miR-203b-3p, hsa-miR-6847-5p, hsa-miR-8485, hsa-miR-548s, hsa-miR-103a-3p, hsa-miR-3668, hsa-miR-424-5p, hsa-miR-216a-3p, hsa-miR-30c-5p, hsa-miR-3133, hsa-miR-6787-3p, hsa-miR-664a-5p,
hsa-miR-6894-3p, hsa-miR-4660, hsa-miR-513a-3p, hsa-miR-1972, hsa-miR-6858-3p, hsa-miR-31-5p, hsa-miR-222-5p, hsa-miR-4318, hsa-miR-4278, hsa-miR-3927-5p, hsa-miR-382-3p, hsa-miR-6860, hsa-miR-4720-3p, hsa-miR-548ab, hsa-miR-6856-5p, hsa-miR-526b-3p, hsa-miR-548ae-3p, hsa-miR-939-3p, hsa-miR-1226-5p, hsa-miR-4262, hsa-miR-675-5p, hsa-miR-3622a-3p, hsa-miR-4667-5p, hsa-miR-6831-5p, hsa-miR-4514,
hsa-miR-3689c, hsa-miR-511-3p, hsa-miR-181a-5p, hsa-miR-4755-5p, hsa-miR-4650-3p, hsa-miR-1276, hsa-miR-7850-5p, hsa-miR-204-3p, hsa-miR-4522, hsa-miR-576-3p, hsa-miR-548ar-5p, hsa-miR-499b-5p, hsa-miR-140-3p, hsa-miR-513a-5p, hsa-miR-155-5p, hsa-miR-1247-3p, hsa-miR-3179, hsa-miR-452-5p, hsa-miR-208b-5p, hsa-miR-3149, hsa-miR-140-5p, hsa-miR-23a-5p, hsa-miR-3942-3p, hsa-miR-6760-3p, hsa-miR-1185-2-3p,
hsa-miR-4725-5p, hsa-miR-3613-3p, hsa-miR-4657, hsa-miR-4755-3p, hsa-let-7a-3p, hsa-miR-4426, hsa-miR-4517, hsa-miR-1200, hsa-miR-4796-5p, hsa-miR-6504-3p, hsa-miR-4749-3p, hsa-miR-1294, hsa-miR-106a-3p, hsa-miR-649, hsa-miR-19b-1-5p, hsa-miR-4756-5p, hsa-miR-4512, hsa-miR-92a-2-5p, hsa-miR-342-3p, hsa-miR-222-3p, hsa-miR-197-3p, hsa-miR-4731-5p, hsa-miR-199a-5p, hsa-miR-374b-5p, hsa-miR-1178-5p,
hsa-miR-5197-3p, hsa-miR-548t-5p, hsa-miR-7160-5p, hsa-miR-4732-3p, hsa-miR-210-3p, hsa-let-7g-5p, hsa-miR-561-5p, hsa-miR-4326, hsa-miR-19b-2-5p, hsa-miR-3187-3p, hsa-let-7e-5p, hsa-miR-6750-5p, hsa-let-7b-3p, hsa-miR-6845-3p, hsa-miR-1343-3p, hsa-miR-302a-5p, hsa-miR-6079, hsa-miR-1207-3p, hsa-miR-548e-3p, hsa-miR-215-3p, hsa-miR-150-5p, hsa-miR-1-3p, hsa-miR-7106-5p, hsa-miR-214-3p, hsa-miR-6770-3p,
hsa-miR-3127-3p, hsa-miR-30c-2-3p, hsa-miR-4760-3p, hsa-miR-4298, hsa-miR-6809-5p, hsa-let-7f-1-3p, hsa-miR-1915-5p, hsa-miR-3612, hsa-miR-451b, hsa-miR-550b-2-5p, hsa-miR-6747-3p, hsa-miR-373-3p, hsa-miR-6841-3p, hsa-miR-6879-5p, hsa-miR-4537, hsa-miR-3918, hsa-miR-3927-3p, hsa-miR-1277-5p, hsa-miR-6811-5p, hsa-miR-101-5p, hsa-miR-539-5p, hsa-miR-3158-5p, hsa-miR-6836-3p, hsa-miR-4680-3p, hsa-miR-6846-5p,
hsa-miR-2115-3p, hsa-miR-6758-5p, hsa-miR-346, hsa-miR-302a-3p, hsa-miR-6884-5p, hsa-miR-301a-3p, hsa-miR-4703-5p, hsa-miR-623, hsa-miR-5571-5p, hsa-miR-4727-3p, hsa-miR-4761-3p, hsa-miR-877-3p, hsa-miR-4797-3p, hsa-miR-423-5p, hsa-miR-5189-5p, hsa-miR-744-3p, hsa-miR-1304-3p, hsa-miR-186-3p, hsa-miR-6783-5p, hsa-miR-181b-2-3p, hsa-miR-6791-5p, hsa-miR-6132, hsa-miR-3157-5p, hsa-miR-6740-3p, hsa-miR-6889-5p,
hsa-miR-3667-5p, hsa-miR-6757-5p, hsa-miR-4519, hsa-miR-5697, hsa-miR-548l, hsa-miR-548z, hsa-miR-196a-5p, hsa-miR-4697-5p, hsa-miR-1199-3p, hsa-miR-373-5p, hsa-miR-588, hsa-miR-331-5p, hsa-miR-7854-3p, hsa-miR-127-5p, hsa-miR-4767, hsa-miR-5703, hsa-miR-98-5p, hsa-miR-9-5p, hsa-miR-199b-3p, hsa-miR-6873-3p, hsa-miR-4308, hsa-miR-661, hsa-miR-6134, hsa-miR-7114-5p, hsa-miR-483-3p,
hsa-miR-498-5p, hsa-miR-548aq-5p, hsa-miR-8057, hsa-miR-32-5p, hsa-miR-6806-3p, hsa-miR-3688-5p, hsa-miR-6506-5p, hsa-miR-4756-3p, hsa-miR-375-3p, hsa-miR-454-3p, hsa-miR-1231, hsa-miR-367-3p, hsa-miR-4487, hsa-miR-4724-5p, hsa-miR-6838-3p, hsa-miR-516b-5p, hsa-miR-4716-5p, hsa-miR-6733-5p, hsa-miR-29a-3p, hsa-miR-4791, hsa-miR-6820-3p, hsa-miR-4662b, hsa-miR-548bb-3p, hsa-miR-1323, hsa-miR-6089,
hsa-miR-191-5p, hsa-miR-548g-5p, hsa-miR-1184, hsa-miR-183-5p, hsa-miR-3691-3p, hsa-miR-548aw, hsa-miR-6732-5p, hsa-miR-4754, hsa-miR-4438, hsa-miR-4433a-5p, hsa-miR-4253, hsa-miR-5707, hsa-miR-425-5p, hsa-miR-4712-3p, hsa-miR-1295b-3p, hsa-miR-129-5p, hsa-miR-4288, hsa-miR-1908-3p, hsa-miR-3192-5p, hsa-miR-3692-3p, hsa-miR-4695-3p, hsa-miR-2116-5p, hsa-miR-320d, hsa-miR-548t-3p, hsa-miR-4763-5p,
hsa-miR-507, hsa-miR-1199-5p, hsa-miR-3191-3p, hsa-miR-1266-5p, hsa-miR-4446-3p, hsa-miR-5583-3p, hsa-miR-887-5p, hsa-miR-4641, hsa-miR-6885-3p, hsa-miR-6165, hsa-miR-590-3p, hsa-miR-574-5p, hsa-miR-4724-3p, hsa-miR-4768-5p, hsa-miR-8073, hsa-miR-3146, hsa-miR-4309, hsa-miR-6737-3p, hsa-miR-578, hsa-miR-663a, hsa-miR-449c-5p, hsa-miR-3201, hsa-miR-1185-5p, hsa-miR-4282, hsa-miR-3183,
hsa-miR-519d-3p, hsa-miR-193b-5p, hsa-miR-6870-5p, hsa-miR-548ah-5p, hsa-miR-491-5p, hsa-miR-6751-3p, hsa-miR-340-3p, hsa-miR-4746-3p, hsa-miR-650, hsa-miR-6836-5p, hsa-miR-125a-5p, hsa-miR-4783-3p, hsa-miR-6779-5p, hsa-miR-412-3p, hsa-miR-142-5p, hsa-miR-5196-5p, hsa-miR-6832-5p, hsa-miR-200c-3p, hsa-miR-548ae-5p, hsa-miR-1205, hsa-miR-4662a-3p, hsa-miR-4428, hsa-miR-548av-3p, hsa-miR-4772-3p, hsa-miR-940,
hsa-miR-6499-3p, hsa-miR-4768-3p, hsa-miR-891a-3p, hsa-miR-1301-3p, hsa-miR-513c-3p, hsa-miR-3123, hsa-miR-186-5p, hsa-miR-4292, hsa-miR-1343-5p, hsa-miR-4676-3p, hsa-miR-548aq-3p, hsa-miR-383-3p, hsa-miR-6130, hsa-miR-876-3p, hsa-miR-4516, hsa-miR-149-5p, hsa-miR-548d-3p, hsa-miR-5196-3p, hsa-miR-339-5p, hsa-miR-6888-5p, hsa-miR-6765-3p, hsa-miR-6866-5p, hsa-miR-4649-3p, hsa-miR-6748-3p, hsa-miR-221-5p,
hsa-miR-6848-5p, hsa-miR-193b-3p, hsa-miR-5591-5p, hsa-miR-6874-5p, hsa-miR-3162-5p, hsa-miR-657, hsa-miR-6764-5p, hsa-miR-497-5p, hsa-miR-1297, hsa-miR-502-5p, hsa-miR-193a-3p, hsa-miR-1273h-5p, hsa-miR-5590-3p, hsa-miR-371a-5p, hsa-miR-27b-5p, hsa-miR-548b-5p, hsa-miR-6083, hsa-miR-1197, hsa-miR-505-3p, hsa-miR-5047, hsa-miR-6085, hsa-miR-17-3p, hsa-miR-1180-5p, hsa-miR-377-5p, hsa-miR-3675-3p,
hsa-miR-4421, hsa-miR-4328, hsa-miR-548x-5p, hsa-miR-6808-5p, hsa-miR-6780a-5p, hsa-miR-190a-3p, hsa-miR-6769b-3p, hsa-miR-3147, hsa-miR-411-5p, hsa-miR-5588-3p, hsa-miR-652-5p, hsa-miR-30b-3p, hsa-miR-5694, hsa-miR-548at-5p, hsa-miR-6720-3p, hsa-miR-4424, hsa-miR-3682-3p, hsa-miR-194-3p, hsa-miR-7162-5p, hsa-miR-6851-5p, hsa-miR-7114-3p, hsa-miR-4735-3p, hsa-miR-20b-3p, hsa-miR-764, hsa-miR-4685-3p,
hsa-miR-3135b, hsa-miR-421, hsa-miR-6755-3p, hsa-miR-520f-5p, hsa-miR-612, hsa-miR-5000-3p, hsa-miR-548x-3p, hsa-miR-1292-3p, hsa-miR-4310, hsa-miR-632, hsa-miR-4430, hsa-miR-6752-5p, hsa-miR-433-3p, hsa-miR-548j-5p, hsa-miR-7847-3p, hsa-miR-3177-3p, hsa-miR-5093, hsa-miR-4494, hsa-miR-30b-5p, hsa-miR-185-3p, hsa-miR-18a-3p, hsa-miR-3646, hsa-miR-143-3p, hsa-miR-4709-3p, hsa-miR-1287-5p,
hsa-miR-634, hsa-miR-1908-5p, hsa-miR-196b-5p, hsa-miR-495-5p, hsa-miR-4458, hsa-miR-6890-3p, hsa-miR-873-5p, hsa-miR-2681-5p, hsa-miR-4701-5p, hsa-miR-4670-3p, hsa-miR-877-5p, hsa-miR-3122, hsa-miR-6871-5p, hsa-miR-298, hsa-miR-4739, hsa-miR-6715a-3p, hsa-miR-4295, hsa-miR-365a-3p, hsa-miR-4420, hsa-miR-93-5p, hsa-miR-1250-3p, hsa-miR-1307-3p, hsa-miR-1265, hsa-miR-4700-5p, hsa-miR-3678-3p,
hsa-miR-7106-3p, hsa-miR-548ay-5p, hsa-miR-4691-3p, hsa-miR-3187-5p, hsa-miR-5690, hsa-miR-16-5p, hsa-miR-149-3p, hsa-miR-6756-3p, hsa-miR-6086, hsa-miR-4276, hsa-miR-10b-5p, hsa-miR-5584-5p, hsa-miR-1271-3p, hsa-miR-6760-5p, hsa-miR-548aj-5p, hsa-miR-3174, hsa-miR-4648, hsa-miR-6783-3p, hsa-miR-4316, hsa-miR-606, hsa-miR-3159, hsa-miR-153-5p, hsa-miR-320e, hsa-miR-3945, hsa-miR-3619-5p,
hsa-miR-372-5p, hsa-miR-377-3p, hsa-miR-676-5p, hsa-miR-6869-5p, hsa-miR-6895-5p, hsa-miR-34c-5p, hsa-miR-4525, hsa-miR-622, hsa-miR-548ap-5p, hsa-miR-6848-3p, hsa-miR-487a-3p, hsa-miR-5698, hsa-miR-181b-3p, hsa-miR-6088, hsa-miR-6842-5p, hsa-miR-4684-5p, hsa-miR-548d-5p, hsa-miR-6786-5p, hsa-miR-296-3p, hsa-miR-889-3p, hsa-miR-4446-5p, hsa-miR-4726-5p, hsa-miR-4747-5p, hsa-miR-4795-5p, hsa-miR-329-3p,
hsa-miR-520b-3p, hsa-miR-33b-5p, hsa-miR-4484, hsa-miR-5583-5p, hsa-miR-548f-3p, hsa-miR-18b-5p, hsa-miR-6732-3p, hsa-miR-3130-3p, hsa-miR-544a, hsa-miR-548ak, hsa-miR-4714-3p, hsa-miR-429, hsa-miR-1915-3p, hsa-miR-1275, hsa-miR-335-5p, hsa-miR-4722-3p, hsa-miR-8066, hsa-miR-302c-3p, hsa-miR-4436b-3p, hsa-miR-26a-5p, hsa-miR-148b-3p, hsa-miR-548w, hsa-miR-199a-3p, hsa-miR-6877-3p, hsa-miR-122-5p,
hsa-miR-1321, hsa-miR-6800-3p, hsa-miR-6735-5p, hsa-miR-549a-3p, hsa-miR-449a, hsa-miR-3929, hsa-miR-6513-3p, hsa-miR-3129-5p, hsa-miR-548n, hsa-miR-96-5p, hsa-miR-331-3p, hsa-miR-208a-5p, hsa-miR-195-5p, hsa-miR-6883-5p, hsa-miR-4647, hsa-miR-6813-5p, hsa-miR-4503, hsa-miR-548ad-5p, hsa-miR-6890-5p, hsa-miR-218-1-3p, hsa-miR-484, hsa-miR-664b-3p, hsa-miR-6771-5p, hsa-miR-485-5p, hsa-miR-4771,
hsa-miR-192-5p, hsa-miR-195-3p, hsa-miR-4465, hsa-miR-4473, hsa-miR-1233-3p, hsa-miR-6761-5p, hsa-miR-2110, hsa-miR-3182, hsa-miR-6838-5p, hsa-miR-548a-5p, hsa-miR-200c-5p, hsa-miR-6825-5p, hsa-miR-3163, hsa-miR-520h, hsa-miR-3617-3p, hsa-miR-224-5p, hsa-miR-939-5p, hsa-miR-6731-5p, hsa-miR-1273c, hsa-miR-30a-3p, hsa-miR-4735-5p, hsa-miR-520d-3p, hsa-miR-3919, hsa-miR-30e-5p, hsa-miR-6799-5p,
hsa-miR-4736, hsa-miR-4434, hsa-miR-6746-3p, hsa-miR-548h-3p, hsa-miR-545-3p, hsa-miR-539-3p, hsa-miR-199b-5p, hsa-miR-3675-5p, hsa-miR-3170, hsa-miR-6828-5p, hsa-miR-4722-5p, hsa-miR-449b-5p, hsa-miR-1182, hsa-miR-1909-3p, hsa-miR-6736-3p, hsa-miR-340-5p, hsa-miR-920, hsa-miR-3152-3p, hsa-miR-1322, hsa-miR-7977, hsa-miR-215-5p, hsa-miR-3649, hsa-miR-4794, hsa-miR-4692, hsa-miR-378a-3p,
hsa-miR-670-5p, hsa-miR-3664-5p, hsa-miR-4272, hsa-miR-2392, hsa-miR-4716-3p, hsa-miR-4707-3p, hsa-miR-4429, hsa-miR-944, hsa-miR-4690-3p, hsa-miR-3616-5p, hsa-miR-5008-5p, hsa-miR-145-5p, hsa-miR-3166, hsa-miR-892a, hsa-miR-6811-3p, hsa-miR-485-3p, hsa-miR-542-3p, hsa-miR-6772-3p, hsa-miR-3143, hsa-miR-2467-5p, hsa-miR-320c, hsa-miR-302f, hsa-miR-8083, hsa-miR-595, hsa-miR-936,
hsa-miR-558, hsa-miR-1255a, hsa-miR-6073, hsa-miR-548p, hsa-miR-2276-5p, hsa-miR-4447, hsa-miR-625-5p, hsa-miR-8055, hsa-miR-6739-5p, hsa-miR-214-5p, hsa-miR-18a-5p, hsa-miR-15a-5p, hsa-miR-3194-5p, hsa-miR-4500, hsa-miR-19a-5p, hsa-let-7f-2-3p, hsa-miR-450a-1-3p, hsa-miR-557, hsa-miR-1283, hsa-miR-5585-5p, hsa-miR-4283, hsa-miR-4273, hsa-miR-34b-3p, hsa-miR-3606-5p, hsa-miR-2681-3p,
hsa-miR-6768-3p, hsa-miR-486-3p, hsa-miR-125b-5p, hsa-miR-4456, hsa-miR-548y, hsa-miR-4423-5p, hsa-miR-6879-3p, hsa-miR-1285-3p, hsa-miR-6787-5p, hsa-miR-548au-5p, hsa-miR-6768-5p, hsa-miR-4264, hsa-miR-6722-3p, hsa-miR-6744-5p, hsa-miR-4488, hsa-miR-6501-3p, hsa-miR-4311, hsa-miR-25-5p, hsa-miR-501-5p, hsa-miR-4796-3p, hsa-miR-1537-3p, hsa-miR-124-3p, hsa-miR-4635, hsa-miR-1227-3p, hsa-miR-17-5p,
hsa-miR-302b-5p, hsa-miR-5692c, hsa-miR-4649-5p, hsa-miR-548m, hsa-miR-4294, hsa-miR-769-3p, hsa-miR-6857-5p, hsa-miR-6726-5p, hsa-miR-543, hsa-miR-759, hsa-miR-548i, hsa-miR-548aa, hsa-miR-1470, hsa-miR-1296-5p, hsa-miR-922, hsa-miR-4789-5p, hsa-miR-6790-3p, hsa-miR-7843-5p, hsa-miR-4698, hsa-miR-4667-3p, hsa-miR-6720-5p, hsa-miR-495-3p, hsa-miR-323a-3p, hsa-miR-223-5p, hsa-miR-4330,
hsa-miR-653-3p, hsa-miR-3662, hsa-miR-544b, hsa-miR-6777-3p, hsa-miR-6716-5p, hsa-miR-4524a-3p, hsa-miR-4713-5p, hsa-miR-29c-3p, hsa-miR-4480, hsa-miR-3924, hsa-miR-302e, hsa-miR-99b-3p, hsa-let-7c-5p, hsa-miR-6839-3p, hsa-miR-20b-5p, hsa-miR-548a-3p, hsa-miR-374a-5p, hsa-miR-185-5p, hsa-miR-3650, hsa-miR-5089-5p, hsa-miR-6843-3p, hsa-miR-1208, hsa-miR-4781-3p, hsa-miR-633, hsa-miR-4683,
hsa-miR-524-5p, hsa-miR-5692a, hsa-miR-7157-3p, hsa-miR-4723-5p, hsa-miR-1185-1-3p, hsa-miR-192-3p, hsa-miR-4293, hsa-miR-130b-3p, hsa-miR-2052, hsa-miR-3160-3p, hsa-miR-184, hsa-miR-96-3p, hsa-miR-5186, hsa-miR-548an, hsa-miR-516b-3p, hsa-miR-1295b-5p, hsa-miR-4725-3p, hsa-miR-6728-3p, hsa-miR-6818-5p, hsa-miR-664a-3p, hsa-miR-3925-3p, hsa-miR-6820-5p, hsa-miR-6509-5p, hsa-miR-5692b, hsa-miR-423-3p,
hsa-miR-5685, hsa-miR-455-3p, hsa-miR-4300, hsa-miR-6854-5p, hsa-miR-3074-3p, hsa-miR-619-5p, hsa-miR-500a-3p, hsa-miR-6512-3p, hsa-miR-4470, hsa-miR-4518, hsa-miR-4284, hsa-miR-4255, hsa-miR-4319, hsa-miR-7113-3p, hsa-miR-5693, hsa-miR-107, hsa-miR-4775, hsa-miR-382-5p, hsa-miR-1468-3p, hsa-miR-5189-3p, hsa-miR-3145-5p, hsa-miR-519c-3p, hsa-miR-3928-5p, hsa-miR-3913-5p, hsa-miR-4719,
hsa-miR-1271-5p, hsa-miR-520d-5p, hsa-miR-6513-5p, hsa-miR-6077, hsa-miR-6133, hsa-miR-6821-3p, hsa-miR-5010-3p, hsa-miR-651-3p, hsa-miR-20a-5p, hsa-miR-548k, hsa-miR-582-5p, hsa-miR-302b-3p, hsa-miR-4638-5p, hsa-miR-4696, hsa-miR-4804-3p, hsa-miR-4504, hsa-miR-3622b-3p, hsa-miR-4793-3p, hsa-miR-4478, hsa-miR-6774-5p, hsa-miR-2113, hsa-miR-3914, hsa-miR-548ax, hsa-miR-5006-3p, hsa-let-7b-5p,
hsa-miR-3938, hsa-miR-335-3p, hsa-miR-583, hsa-miR-92b-5p, hsa-miR-4263, hsa-miR-2053, hsa-miR-6127, hsa-miR-6777-5p, hsa-miR-504-5p, hsa-miR-1827, hsa-miR-302d-3p, hsa-miR-1305, hsa-miR-1289, hsa-miR-1224-3p, hsa-miR-655-5p, hsa-miR-6794-5p, hsa-miR-4732-5p, hsa-miR-4656, hsa-miR-6788-5p, hsa-miR-767-5p, hsa-miR-6729-5p, hsa-miR-1233-5p, hsa-miR-6881-3p, hsa-miR-3127-5p, hsa-miR-1236-3p,
hsa-miR-4433a-3p, hsa-miR-6501-5p, hsa-miR-6867-5p, hsa-miR-33a-3p, hsa-miR-548ah-3p, hsa-miR-4433b-5p, hsa-miR-603, hsa-miR-6514-3p, hsa-miR-27b-3p, hsa-miR-4287, hsa-miR-4445-5p, hsa-miR-449b-3p, hsa-miR-3941, hsa-miR-3689d, hsa-miR-548c-5p, hsa-miR-570-3p, hsa-miR-503-5p, hsa-miR-3150a-3p, hsa-miR-4431, hsa-miR-6129, hsa-miR-660-3p, hsa-miR-769-5p, hsa-miR-6847-3p, hsa-miR-3689b-3p, hsa-miR-6763-5p,
hsa-miR-520g-3p, hsa-miR-144-3p, hsa-miR-450b-5p, hsa-miR-873-3p, hsa-miR-6124, hsa-miR-4693-5p, hsa-miR-330-3p, hsa-miR-34a-5p, hsa-miR-5582-3p, hsa-miR-6852-5p, hsa-miR-510-5p, hsa-miR-4728-5p, hsa-miR-92a-3p, hsa-miR-27a-3p, hsa-miR-205-3p, hsa-miR-30d-5p, hsa-miR-574-3p, hsa-miR-221-3p, hsa-miR-4705, hsa-miR-4454, hsa-miR-218-5p, hsa-miR-6827-3p, hsa-miR-330-5p, hsa-miR-665, hsa-miR-92b-3p,
hsa-miR-130a-3p, hsa-miR-4469, hsa-miR-548bb-5p, hsa-miR-3681-3p, hsa-miR-652-3p, hsa-miR-644a, hsa-miR-8089, hsa-miR-760, hsa-miR-4672, hsa-miR-520c-3p, hsa-miR-520e-3p, hsa-miR-4709-5p, hsa-miR-1976, hsa-miR-550a-3-5p, hsa-miR-181c-5p, hsa-miR-6785-5p, hsa-miR-5088-3p, hsa-miR-196a-3p, hsa-miR-6746-5p, hsa-miR-559, hsa-miR-6829-3p, hsa-miR-363-3p, hsa-miR-7162-3p, hsa-miR-302c-5p, hsa-miR-3065-5p,
hsa-miR-411-3p, hsa-miR-520a-3p, hsa-miR-301b-3p, hsa-miR-3652, hsa-miR-7151-3p, hsa-miR-376a-5p, hsa-miR-512-5p, hsa-miR-3190-5p, hsa-miR-4634, hsa-miR-4677-5p, hsa-miR-548c-3p, hsa-miR-4509, hsa-miR-4723-3p, hsa-miR-545-5p, hsa-miR-196b-3p, hsa-miR-4742-3p, hsa-miR-1910-3p, hsa-miR-4744, hsa-miR-552-5p, hsa-miR-124-5p, hsa-miR-6742-3p, hsa-miR-6781-3p, hsa-miR-30d-3p, hsa-miR-454-5p, hsa-miR-6805-5p,
hsa-miR-548h-5p, hsa-miR-4496, hsa-miR-671-5p, hsa-let-7c-3p, hsa-miR-548o-3p, hsa-miR-6721-5p, hsa-miR-941, hsa-miR-323a-5p, hsa-miR-3672, hsa-miR-6780a-3p, hsa-miR-128-3p, hsa-miR-3664-3p, hsa-miR-573, hsa-miR-6864-3p, hsa-miR-132-3p, hsa-miR-4436a, hsa-miR-6715b-3p, hsa-miR-4257, hsa-miR-550a-5p, hsa-miR-1273h-3p, hsa-miR-4524b-3p, hsa-miR-6807-5p, hsa-miR-4710, hsa-miR-3614-5p, hsa-miR-204-5p,
hsa-miR-548az-3p, hsa-miR-6849-3p, hsa-miR-3658, hsa-miR-8085, hsa-miR-522-3p, hsa-miR-4671-3p, hsa-miR-3529-3p, hsa-miR-579-3p, hsa-miR-7156-5p, hsa-miR-92a-1-5p, hsa-miR-1302, hsa-let-7a-5p, hsa-miR-1910-5p, hsa-miR-371b-5p, hsa-miR-21-5p, hsa-miR-372-3p, hsa-miR-500b-3p, hsa-miR-551b-5p, hsa-miR-4632-5p, hsa-miR-548ap-3p, hsa-miR-4711-5p, hsa-miR-34b-5p, hsa-miR-1306-5p, hsa-miR-6500-3p, hsa-miR-136-5p,
hsa-miR-6810-5p, hsa-miR-7852-3p, hsa-miR-548am-5p, hsa-let-7i-5p, hsa-miR-6862-5p, hsa-miR-7703, hsa-miR-761, hsa-miR-210-5p, hsa-miR-4655-5p, hsa-miR-548aj-3p, hsa-miR-95-5p

microRNA set: Lysosome
